Organism: Homo sapiens
Source: Harmonizome dataset GO Biological Process Annotations 2025
Set type: biological process
Association: gene-biological process associations from curated gene annotations
Measurement: association by literature curation

Genes (1128):
ABCC2 ABL1 ACE2 ACTA1 ACTA2 ACTC1 ACTG1 ACTG2 ACTL6A ACTR5 ACTR6 ACTR8 ACTRT1 ACVR1B ACVR2B ACVRL1 ADAM10 ADAM19 ADM2 ADNP ADNP2 ADTRP AEBP1 AFDN AFF1
AFF2 AFF3 AFF4 AGR2 AGXT AHNAK AHNAK2 AHR AIF1 AIRE AJUBA AKAP17A AKT1 ALOX12B ALPK2 AMH ANGPT1 ANK2 ANK3 ANKRA2 ANXA7 APBB1 APBB2 APBB3 APLN
APLNR APOE APP AREG ARNT2 ASCC1 ASCC2 ASCL1 ASH1L ATF4 ATF5 ATF7 ATF7IP ATF7IP2 ATG14 ATM ATOH8 ATP13A2 ATP1B1 ATP1B4 ATP2B4 ATRAID ATRX ATXN7 ATXN7L3
ATXN7L3B AURKA AVPR2 BAZ1A BAZ2A BCL6 BCL6B BHLHE40 BMAL1 BMAL2 BMP2 BMP4 BMP6 BMP7 BMPR1A BMPR1B BMPR2 BNC2 BPNT1 BPTF BRAF BRCA1 BRCA2 BRD1 BRDT
BRIP1 BRPF3 BTG1 BTN1A1 BTN2A1 BTN2A2 BTN3A1 BTN3A2 BTN3A3 BTNL2 BTNL3 BTNL8 BTNL9 BUB1B-PAK6 C1D C1QTNF1 C1QTNF3 CALCOCO1 CALCR CALR CARM1 CASP8 CAVIN4 CCDC3 CCL2
CCL3 CCN4 CCNL1 CCNL2 CCR1 CD276 CD28 CD34 CD36 CD3E CD46 CD74 CDH15 CDH5 CDK11A CDK11B CDK2 CDK3 CDK4 CDK6 CDKN2A CEBPA CEBPB CELF1 CELSR2
CGGBP1 CHD3 CHD4 CHD6 CHD7 CHEK2 CHMP1A CIAO3 CILP CITED1 CITED2 CLDN19 CLDN3 CLDN5 CLEC7A CLK3 CLK4 CLOCK CLSTN1 CLU CNBP CNOT7 CNPY2 CNRIP1 CNTF
COLEC11 COMMD3-BMI1 COQ7 CPNE1 CRABP2 CREB3L1 CREBBP CREBL2 CREM CRKL CRNN CRX CSF1 CSF2 CSRP1 CTCF CTCFL CTSH CUX2 CXCL8 CXXC1 DAND5 DAPK3 DAXX DDIT3
DDRGK1 DDX3X DDX3Y DENND4A DGKQ DHH DHX36 DICER1 DIP2A DKK1 DLL1 DLL4 DLX4 DMAP1 DMTF1 DNAJA4 DNM2 DNMT1 DNMT3B DPPA5 DR1 DTNBP1 DVL1 DVL2 E2F1
E2F2 EDF1 EDN1 EDN3 EFEMP1 EGF EGR1 EHMT1 EHMT2 EIF2AK3 ELAVL2 EMILIN1 ENG ENY2 EOLA1 EPB41L4B EPHB2 EPHX2 ERC1 ERCC6 ERMAP ERP29 ESR1 ESR2 ESRP1
ESRP2 ESRRA ESRRB ESRRG ETS1 EZH2 EZHIP EZR F3 FAM50A FASTK FBLN1 FBXW7 FCER2 FER1L6 FEZF2 FGF13 FGF19 FGF8 FGFR4 FLOT2 FN1 FOXC1 FOXD1 FOXK2
FOXN2 FOXN3 FOXN4 FOXO4 FOXP1 FOXP3 FUBP1 FUBP3 FUS FZD7 FZR1 GAS6 GATA2 GATA3 GATA4 GATA5 GCGR GCM1 GCNT2 GDNF GJA1 GLI1 GLI2 GLI3 GLI4
GLMN GLRX2 GNB3 GON4L GPBP1 GPBP1L1 GPER1 GPX1 GRHL1 GRSF1 GSK3A GSK3B GSN GTF2IRD1 GZF1 H1-8 H3C7 HAND2 HAVCR2 HCFC1 HCFC2 HCLS1 HDAC1 HDAC10 HDAC11
HDAC3 HDAC4 HDAC5 HDAC6 HDAC7 HDAC9 HEY2 HFE HGS HHLA2 HIC1 HIC2 HIF1A HINFP HINT1 HIPK2 HMG20A HMG20B HMGA1 HMGA2 HMGN5 HMHB1 HNRNPA1 HNRNPAB HNRNPD
HNRNPDL HNRNPF HNRNPH1 HNRNPH2 HNRNPH3 HNRNPL HNRNPLL HOXA5 HOXB1 HOXB7 HOXD13 HOXD3 HP1BP3 HPN HRAS HSPA1A HSPA1B IAPP ICOSLG ID2 IFNA2 IFNG IFNGR1 IFNK IGF1
IGF2 IGF2BP1 IGF2BP2 IGF2BP3 IGSF1 IHH IL10 IL12B IL13 IL1A IL1B IL32 IL33 IL4 IL6 ILDR1 ILDR2 ING3 ING4 ING5 INHBA INS INSM1 INSR IRF2
ITGAX ITGB8 JADE1 JADE2 JADE3 JARID2 JMJD1C KAT14 KAT2A KAT2B KAT6A KAT6B KAT7 KDM1A KDM4A KDM4B KDM4C KDM4D KDM4E KDM4F KDM5A KDM5B KDM5C KDM5D KDM6A
KDM6B KDR KHDRBS1 KLF1 KLF4 KMT2D KMT2E L3MBTL3 LAMP3 LAMTOR5 LARP1 LARP4 LEF1 LGALS9 LGALS9C LGMN LHX1 LILRB1 LIMD1 LIMS1 LIN54 LITAF LITAFD LMX1B LNC-LBCS
LRP3 LRRC19 LTF LYL1 LYN MACROH2A1 MAFA MAFB MAGED1 MAP2K1 MAP2K2 MAPK11 MAPK14 MAPK8 MAPK9 MAPT MARF1 MARK1 MATR3 MAZ MBD4 MBIP MBNL1 MBNL2 MBNL3
MEAF6 MECP2 MED23 MED26 MEF2C MEFV MEGF8 METTL16 METTL18 METTL23 METTL4 MIER1 MITF MLF1 MLF2 MLLT6 MLXIPL MOG MSL2 MSL3 MSN MSR1 MSX1 MT3 MTF2
MUSK MYADM MYB MYBBP1A MYC MYCBP MYCN MYD88 MYLK2 MYOD1 MYOM1 MZF1 NAB1 NAB2 NAMPT NANOG NANOS1 NANOS2 NANOS3 NAT8 NCOA2 NDFIP1 NDFIP2 NELL1 NFATC2
NFE2L2 NFIA NFIL3 NFILZ NFKB1 NFKB2 NFKBID NFKBIZ NFXL1 NFYA NFYB NFYC NGF NKAPL NKX2-1 NKX2-5 NKX3-1 NKX6-2 NLK NLRP3 NOCT NOG NONO NOTCH1 NOTCH2
NR0B2 NR1D2 NR1H4 NR1I2 NR2C2 NR3C1 NR5A1 NR5A2 NRAS NRXN1 NSD1 NSD2 NSD3 NTRK2 NTRK3 NTS NTSR1 NUDT21 NWD1 OCLN ODAM OGG1 OLFM1 ONECUT1 OPRD1
OR7D2 OSR1 OSR2 OVOL2 P2RX7 PARK7 PARP10 PARP14 PARP15 PARP9 PATZ1 PAX6 PBXIP1 PCGF1 PDCD10 PDCD5 PDCL3 PDE2A PDGFB PDZD2 PEG3 PER1 PERM1 PF4 PFDN5
PGR PHB1 PHOX2B PICALM PID1 PIK3CB PIK3R3 PINK1 PITX2 PITX3 PKMYT1 PKP1 PLA2G3 PLAG1 PLAGL1 PLCG2 PLSCR1 PML POFUT1 POLR2A POU1F1 POU3F1 POU3F3 POU4F1 POU5F1
POU5F1B POU6F2 PPARG PPARGC1A PPARGC1B PPIE PPM1F PPP2CB PQBP1 PRDM12 PRDM13 PRDM2 PRDM4 PRDM6 PRDM8 PRDM9 PRKAA1 PRKAA2 PRKAR1A PRKCQ PRKN PRMT1 PRMT2 PRMT3 PRMT5
PRMT6 PRMT7 PRMT8 PRMT9 PROC PROX1 PRRX2 PRX PSEN1 PSPC1 PTBP1 PTBP2 PTBP3 PTF1A PTHLH PTP4A3 PTPN22 PTPRC PTRH2 PUM1 PUM2 RAB27A RACK1 RAG1 RAG2
RAMP2 RAMP3 RB1 RBAK-RBAKDN RBBP4 RBBP7 RBL1 RBL2 RBM12 RBM12B RBM20 RBM38 RBMS3 RBMY1C RC3H1 RDX REL RELA REST REXO4 RFPL1 RFPL2 RFPL3 RFPL4A RFPL4AL1
RFPL4B RFX3 RGCC RHOH RHOXF1 RHOXF2 RHOXF2B RIGI RIMS1 RIPK1 RLN2 RNF14 RNF168 RNF2 RNF20 RNF207 RNF6 RNF8 RO60 ROBO1 ROCK1 ROCK2 RORA RORB RPL11
RPL23 RPL5 RPL6 RPS3 RPS6KA4 RPS6KA5 RPS7 RREB1 RRP1B RSF1 RUNX3 RUVBL1 RUVBL2 RYBP S100A9 SAMD1 SAP30 SAP30L SART3 SBNO1 SCRT1 SCRT2 SCX SEC16B SERTAD3
SETBP1 SETD2 SETD5 SETDB1 SETDB2 SF3B3 SF3B5 SFMBT2 SFPQ SFRP1 SFRP2 SFRP4 SFTPD SGF29 SH3GL2 SHH SIRPA SIRT1 SIRT2 SIX1 SKOR1 SKOR2 SLC11A1 SLC24A3 SLC25A37
SLC26A9 SLC2A10 SLC2A4RG SLC38A2 SLC39A8 SLC48A1 SLC7A5 SLC8A1 SLC8A2 SMAD2 SMAD3 SMAD4 SMAD5 SMARCA1 SMARCA2 SMARCA5 SMCR8 SMOX SNAI1 SNAI2 SNAI3 SNF8 SNRNP70 SNX12 SON
SORT1 SOX1 SOX11 SOX13 SOX15 SOX17 SOX2 SOX21 SOX4 SOX6 SOX9 SP3 SPI1 SPIN2A SPIN2B SPIN3 SPIN4 SPNS1 SPOUT1 SPRY2 SPTY2D1 SRCAP SRPK2 SRRM4 SRRT
SRSF1 SRSF10 SRY SSBP2 SSX2 ST18 STAP1 STAT3 STC2 STOX1 STX1B STX3 SUFU SUPT20H SUPT3H SUPT4H1 SUPT7L TADA1 TADA2A TADA2B TADA3 TAF1 TAF10 TAF12 TAF5L
TAF6L TAF9 TAPBP TARDBP TCEAL1 TCF19 TCF23 TCF7 TCF7L1 TCFL5 TDG TDRD7 TEAD2 TELO2 TERF2 TERF2IP TERT TESC TESMIN TFAP2A TFDP1 TFEB TFRC TGFB1 TGFB2
TGFBR1 TGFBR3 TGFBRAP1 TGIF2 THAP1 THAP7 TICAM1 TIPARP TLE1 TLE5 TLR2 TLR3 TLR4 TLR6 TLR9 TMEM119 TMPRSS4 TNF TNNC1 TOB1 TOB2 TOR2A TP53 TP73 TPRX1
TPRX2 TRA2B TRAF3 TREM2 TRIM11 TRIM17 TRIM21 TRIM22 TRIM38 TRIM39 TRIM4 TRIM43 TRIM43B TRIM44 TRIM48 TRIM49 TRIM49B TRIM49C TRIM49D2 TRIM5 TRIM51 TRIM51G TRIM58 TRIM6-TRIM34 TRIM60
TRIM61 TRIM64 TRIM64B TRIM64C TRIM68 TRIM71 TRIM75 TRIM77 TRIP4 TRRAP TSKU TSLIG3A TSLIG3B TTBK1 TTR TULP3 TWIST1 TXK TYROBP UBAP2 UBE2L3 UBE2V1 UBR5 UHRF1 UNCX
UPK3B USP13 USP22 USP36 UTP4 UTY VDR VEGFA VEGFB VGLL1 VHL VPS35 VPS72 VSIR VSTM2A VSX1 VTCN1 WARS1 WDR5 WNT16 WNT3 WNT3A WNT4 WNT5A WNT6
WT1 WTIP WWC1 WWC2 WWC3 WWP2 WWTR1 YAF2 YAP1 YBX1 YBX2 YBX3 YEATS2 YEATS4 YTHDC1 YTHDF2 YY1 ZBED1 ZBTB1 ZBTB11 ZBTB12 ZBTB14 ZBTB17 ZBTB2 ZBTB20
ZBTB25 ZBTB26 ZBTB32 ZBTB33 ZBTB34 ZBTB35 ZBTB37 ZBTB38 ZBTB39 ZBTB4 ZBTB45 ZBTB49 ZBTB6 ZBTB7B ZC3H10 ZC3H12A ZC3H7A ZC3H7B ZFAT ZFHX3 ZFP36L1 ZFP37 ZFPL1 ZIM2 ZKSCAN5
ZNF100 ZNF114 ZNF117 ZNF134 ZNF138 ZNF141 ZNF143 ZNF146 ZNF148 ZNF195 ZNF2 ZNF205 ZNF212 ZNF217 ZNF219 ZNF22 ZNF221 ZNF253 ZNF257 ZNF263 ZNF268 ZNF273 ZNF274 ZNF280A ZNF280B
ZNF280C ZNF280D ZNF281 ZNF282 ZNF284 ZNF326 ZNF331 ZNF335 ZNF33A ZNF341 ZNF35 ZNF350 ZNF37A ZNF395 ZNF397 ZNF398 ZNF410 ZNF423 ZNF430 ZNF431 ZNF460 ZNF479 ZNF486 ZNF488 ZNF492
ZNF502 ZNF503 ZNF506 ZNF516 ZNF519 ZNF536 ZNF541 ZNF547 ZNF562 ZNF572 ZNF580 ZNF626 ZNF628 ZNF638 ZNF646 ZNF648 ZNF66 ZNF664 ZNF675 ZNF676 ZNF678 ZNF679 ZNF680 ZNF682 ZNF683
ZNF695 ZNF703 ZNF711 ZNF713 ZNF714 ZNF716 ZNF718 ZNF723 ZNF724 ZNF727 ZNF730 ZNF732 ZNF735 ZNF736 ZNF737 ZNF74 ZNF804A ZNF808 ZNF85 ZNF90 ZNF92 ZNF98 ZNHIT1 ZNHIT3 ZPR1
ZSCAN21 ZSCAN26 ZZZ3

Gene set: regulation of gene expression
Any process that modulates the frequency, rate or extent of gene expression. Gene expression is the process in which a gene's coding sequence is converted into a mature gene product or products (proteins or RNA). This includes the production of an RNA transcript as well as any processing to produce a mature RNA product or an mRNA (for protein-coding genes) and the translation of that mRNA into protein. Some protein processing events may be included when they are required to form an active form of a product from an inactive precursor form. (Gene Ontology, GO_0010468)
Link: http://amigo.geneontology.org/amigo/term/GO:0010468
